# honey

Organism: Homo sapiens
Source: Harmonizome dataset TISSUES Text-mining Tissue Protein Expression Evidence Scores
Set type: tissue
Association: protein-tissue associations from automated text-mining of biomedical literature
Measurement: association by text-mining

A sweet viscid material elaborated out of the nectar of flowers in the honey sac of various bees. (BRENDA Tissue and Enzyme Source Ontology, BTO_0000605)

Genes (112):
- TARBP2 (TARBP2 subunit of RISC loading complex)
- C21orf91 (chromosome 21 open reading frame 91)
- MGAM (maltase-glucoamylase)
- NKX6-2 (NK6 homeobox 2)
- CAT (catalase)
- GPX1 (glutathione peroxidase 1)
- GPX5 (glutathione peroxidase 5)
- ZBTB32 (zinc finger and BTB domain containing 32)
- GPX4 (glutathione peroxidase 4)
- PSTPIP1 (proline-serine-threonine phosphatase interacting protein 1)
- ZNF347 (zinc finger protein 347)
- C20orf144 (chromosome 20 open reading frame 144)
- BRIX1 (biogenesis of ribosomes BRX1)
- VAT1 (vesicle amine transport 1)
- FYRD1 (FYRN and FYRC domains INO80 complex interactor 1)
- ADH5 (alcohol dehydrogenase 5 (class III), chi polypeptide)
- FGD1 (FYVE, RhoGEF and PH domain containing 1)
- CHM (CHM Rab escort protein)
- IL21R (interleukin 21 receptor)
- INS (insulin)
- SOD2 (superoxide dismutase 2)
- ZNF410 (zinc finger protein 410)
- DERA (deoxyribose-phosphate aldolase)
- GML (glycosylphosphatidylinositol anchored molecule like)
- GSR (glutathione-disulfide reductase)
- RUVBL1 (RuvB like AAA ATPase 1)
- ALB (albumin)
- PLS1 (plastin 1)
- INPP4B (inositol polyphosphate-4-phosphatase type II B)
- C1QTNF12 (C1q and TNF related 12)
- MUSTN1 (musculoskeletal, embryonic nuclear protein 1)
- POLG2 (DNA polymerase gamma 2, accessory subunit)
- AFG2A (AAA ATPase AFG2A)
- ITGA2 (integrin subunit alpha 2)
- AGPS (alkylglycerone phosphate synthase)
- CLK1 (CDC like kinase 1)
- FEZF1 (FEZ family zinc finger 1)
- HGS (hepatocyte growth factor-regulated tyrosine kinase substrate)
- ACAA2 (acetyl-CoA acyltransferase 2)
- NUTF2 (nuclear transport factor 2)
- FLNA (filamin A)
- MARS1 (methionyl-tRNA synthetase 1)
- ZNF224 (zinc finger protein 224)
- PSD (pleckstrin and Sec7 domain containing)
- ARPP21 (cAMP regulated phosphoprotein 21)
- GOT1 (glutamic-oxaloacetic transaminase 1)
- TRIM47 (tripartite motif containing 47)
- ANXA5 (annexin A5)
- GSTA4 (glutathione S-transferase alpha 4)
- GFER (growth factor, augmenter of liver regeneration)
- GOT2 (glutamic-oxaloacetic transaminase 2)
- NPY1R (neuropeptide Y receptor Y1)
- COPS2 (COP9 signalosome subunit 2)
- NBPF1 (NBPF member 1)
- ACOT13 (acyl-CoA thioesterase 13)
- AADAT (aminoadipate aminotransferase)
- ARHGDIB (Rho GDP dissociation inhibitor beta)
- GSTA3 (glutathione S-transferase alpha 3)
- FEZF2 (FEZ family zinc finger 2)
- GSTA2 (glutathione S-transferase alpha 2)
- GSTA1 (glutathione S-transferase alpha 1)
- HAND1 (heart and neural crest derivatives expressed 1)
- MRC1 (mannose receptor C-type 1)
- PGLS (6-phosphogluconolactonase)
- GBE1 (1,4-alpha-glucan branching enzyme 1)
- METAP2 (methionyl aminopeptidase 2)
- TSPO (translocator protein)
- STING1 (stimulator of interferon response cGAMP interactor 1)
- SMPD1 (sphingomyelin phosphodiesterase 1)
- CA10 (carbonic anhydrase 10 (inactive))
- TSKU (tsukushi, small leucine rich proteoglycan)
- ENO3 (enolase 3)
- CAND2 (cullin associated and neddylation dissociated 2 (putative))
- REEP5 (receptor accessory protein 5)
- IMPA1 (inositol monophosphatase 1)
- TAF8 (TATA-box binding protein associated factor 8)
- CDH4 (cadherin 4)
- GET4 (guided entry of tail-anchored proteins factor 4)
- MCOLN1 (mucolipin TRP cation channel 1)
- MTSS1 (MTSS I-BAR domain containing 1)
- CFI (complement factor I)
- PTPRN2 (protein tyrosine phosphatase receptor type N2)
- SH3BP5 (SH3 domain binding protein 5)
- MPO (myeloperoxidase)
- DLD (dihydrolipoamide dehydrogenase)
- IFITM2 (interferon induced transmembrane protein 2)
- CASP3 (caspase 3)
- RAB8A (RAB8A, member RAS oncogene family)
- CRP (C-reactive protein)
- TRDN (triadin)
- MRE11 (MRE11 double strand break repair nuclease)
- SKAP2 (src kinase associated phosphoprotein 2)
- LYZ (lysozyme)
- GCDH (glutaryl-CoA dehydrogenase)
- GGT2P (gamma-glutamyltransferase 2, pseudogene)
- PPIF (peptidylprolyl isomerase F)
- KRT3 (keratin 3)
- SUMF2 (sulfatase modifying factor 2)
- FEN1 (flap structure-specific endonuclease 1)
- CBS (cystathionine beta-synthase)
- GGT1 (gamma-glutamyltransferase 1)
- FGF7 (fibroblast growth factor 7)
- CA2 (carbonic anhydrase 2)
- F2 (coagulation factor II, thrombin)
- TXNIP (thioredoxin interacting protein)
- GPANK1 (G-patch domain and ankyrin repeats 1)
- ALAS1 (5'-aminolevulinate synthase 1)
- FOXG1 (forkhead box G1)
- PIK3CG (phosphatidylinositol-4,5-bisphosphate 3-kinase catalytic subunit gamma)
- SCX (scleraxis bHLH transcription factor)
- CFB (complement factor B)
- RPTOR (regulatory associated protein of MTOR complex 1)
